Disease: Lynch syndrome 8
Species: Homo sapiens
Database: GenCC gene-disease validity submissions
Identifier: MONDO:0013196

Genes (1):
- EPCAM (epithelial cell adhesion molecule): definitive (autosomal dominant, Ambry Genetics); strong (autosomal dominant, Genomics England PanelApp); strong (autosomal dominant, Labcorp Genetics (formerly Invitae)) PMID:18398828 PMID:19098912; definitive (autosomal dominant, G2P) PMID:19098912 PMID:21309036
